Organism: Homo sapiens
Source: DSigDB
Evidence: approved drug, PubChem bioassay activity

Targets (3):
- ATAD5 (ATPase family AAA domain containing 5): Potency 23.0999 uM
- DRD2 (dopamine receptor D2)
- DRD3 (dopamine receptor D3)

Compound: Trimethobenzamide hydrochloride
